Organism: Homo sapiens
Source: Comparative Toxicogenomics Database

Marker or mechanism genes (14):
- PIK3CA (phosphatidylinositol-4,5-bisphosphate 3-kinase catalytic subunit alpha): PMID 22729223
- HRAS (HRas proto-oncogene, GTPase): PMID 27935819
- SLC1A1 (solute carrier family 1 member 1): PMID 11906504
- TUBB2B (tubulin beta 2B class IIb): PMID 19465910
- KIF2A (kinesin family member 2A): PMID 23603762
- TUBG1 (tubulin gamma 1): PMID 23603762
- AKT3 (AKT serine/threonine kinase 3): PMID 22729223
- NDST1 (N-deacetylase and N-sulfotransferase 1): PMID 16020517
- WDR62 (WD repeat domain 62): PMID 23341463
- MTOR (mechanistic target of rapamycin kinase): PMID 22729223
- DYNC1H1 (dynein cytoplasmic 1 heavy chain 1): PMID 23603762
- TBCD (tubulin folding cofactor D): PMID 27666370
- KIFBP (kinesin family binding protein): PMID 15883926
- KIF5C (kinesin family member 5C): PMID 23603762

Disease: Malformations of Cortical Development
Identifier: MESH:D054220
